Organism: Homo sapiens
Source: TFLink, small- and large-scale evidence (part 1 of 3)

Targets (10187):
KCTD6, MAF1, RPS19BP1, ASB8, DCDC2, CD81, CDH5, BRI3, SELENOT, NOC4L, NME7, CFAP20DC, ACP6, SNX10, ASXL3, CCNY, UQCRC2, MAP1LC3B, SLC39A13, SLX4, ITPR1, OMA1, UMPS, RPS14, KCNH3,
CTNNA1, NUF2, PPIC, CCT8, ELAC1, MTERF1, MRPS31, ANXA7, RPRD2, UNC93B1, CD320, ASH1L, QTRT2, COASY, PPP1R3C, ZNF443, FARSA, PSTK, SLC25A5, DNAJC4, BCL2L1, GLO1, THEM4, CHSY1, NLGN2,
MPI, SNAI1, ZNF101, LSM12, PPT1, LAMTOR2, TMCO6, RAB14, ACAD8, C15orf61, GLT8D1, GPLD1, CRABP2, ABLIM2, TCEANC, FSTL3, BCL6, SPATS2, RAD17, MAPK1, SIRT7, NT5DC1, BATF, RPS13, AIFM1,
MRPL9, WIPF1, MRPL52, NUDT12, ZNF799, NAA50, STX7, ANKRD24, SEC14L5, SCAF1, SPRY4, RNASEL, SKP2, MLF1, ADD1, NAXD, FBXO46, KIAA1217, CORO1C, CIAO1, RTN3, LEKR1, MAGEH1, CENPI, ALDH3A2,
UBE3C, SIAE, KCTD20, FSCN1, AP3D1, PCP4L1, CDCA8, PACC1, MYCL, GLRX2, RPL38, METTL14, PRPF19, PNPLA7, AZIN1, ZNF572, MYCBP2, RECQL4, ERBIN, PPT2, CUL4B, ZNF221, ZNF540, TMBIM4, MT-CYB,
SMC3, CERS6, SLC25A11, AGPAT3, MT1X, IGSF8, RNF40, RPL17-C18orf32, CAPG, ABCC5, CFAP52, AP5S1, PIP4K2C, SLC25A51, PSMD5, GEMIN2, LRP2BP, PYGB, AMDHD1, DYNLT4, CBX6, WASF3, ARRDC1, CEP95, FIP1L1,
ZBTB39, CFAP95, IL23A, NOL10, PHLDB1, HSD17B10, ULBP2, ZDHHC11, HELLS, TMED1, EPN1, AUH, KDM6A, CEP19, C1orf210, LRRC40, VASP, DEGS2, NUDCD2, ATG2A, CDAN1, C10orf143, DLGAP5, PRH1, PLXNC1,
CBLL1, ZNF141, ATP5MK, CSE1L, ZNF160, TNNI1, RBM42, NDRG4, CNNM3, ANKFY1, COQ8A, KTN1, TIMM10, CEP68, TNPO3, TMA16, PFKP, STYX, SSR3, CAPSL, DOC2A, GMPPB, SP2, STIP1, RPL22L1,
SLITRK6, TM9SF4, RSPH4A, TRADD, TPT1, TANC2, ZNF268, SLC6A12, GPC2, OGA, CYB561, KLHL22, NF2, TECPR1, SSBP1, SPTBN4, TBC1D20, REL, RRP12, MFN1, FCHO2, GSPT1, TMEM231, SH3BGRL3, ZFYVE26,
PPP1R3B, WDR55, RDH13, LIPA, NRM, LGMN, CSK, ADD3, NECTIN2, PRDX4, N4BP1, MAU2, SNX25, HYAL3, PER2, ZNF687, TES, WDR83, NUCB1, TBC1D8, GCDH, ISOC2, NF1, DLX1, ZWINT,
NKRF, SPSB3, KDM5B, GNA13, TSPAN15, CYSTM1, CRYZL1, DDX47, WDR6, STT3A, DERL1, ACAP1, RASL10A, NIPAL3, COA8, AVL9, ITPKC, MAL2, KNSTRN, AREL1, SLC22A31, EHD2, RABGGTB, EIPR1, ZNF500,
CAMKK2, CYP46A1, UFSP2, CDH15, ZNF10, ZNF594, DBR1, GEN1, ZNF165, PPWD1, MIA2, MVK, SEMA5B, SYT8, NUDT18, NKAIN4, EPHA1, BRD4, ABI2, EMG1, MED22, P4HA1, MTA1, RPS26, TAC1,
ACTG1, MRPL28, CEP44, TMEM175, DUS1L, CREB3L2, RIN1, ZNF527, CD8A, SETD6, FRS2, SERPINB5, ADIRF, UBE2V2, CNOT7, CDR2L, CEPT1, ZNF420, RGMA, RASSF1, ZNF543, STPG1, DXO, YPEL5, FGF22,
RPS10, SCN4A, TOMM6, GOLM2, TMEM143, LEPROT, ZNF850, HYCC2, ERVK3-1, PAX9, SNX16, ZNF726, NUTM1, HSPBAP1, CASP7, RNF130, LPCAT4, WDCP, ICAM5, CWF19L2, FBXO31, C3orf38, MIOX, TBCK, MYO5A,
SLC1A1, ZNF597, PPEF1, TSC22D2, GSTCD, SNAPC5, DNAJC8, MICU1, ZCCHC10, DYNLRB2, ATXN7L3B, RASSF6, AJUBA, GLS2, LYPD6B, ANKRD2, A1BG, TSEN15, PBX4, DYNC2LI1, MCL1, MDH1B, SNX3, SNRPA, PMVK,
POLR3F, ATAD5, H2AC6, DNAI4, ANGEL1, DLG3, ATP1B1, SERP1, DHX38, VCPIP1, POU2F2, PSMB8, KATNA1, TXLNG, EXD3, AMER1, ERI2, PGAP1, ASPM, SDSL, PTGER4, ACOX2, SMPD3, GABPB2, GSTA4,
DNM2, GOLGA1, SUZ12, SLX9, CCDC14, KCTD11, RPS11, JMJD4, TTC23L, ZUP1, ASAP1, FOXO1, SCP2, LDLRAD4, STOX1, TRIP10, CD2AP, PADI1, MIF4GD, SLC25A38, RAD52, UBE2T, TMOD3, CDC14B, TAF2,
RERE, NAPEPLD, PCYT2, ATP11C, POLR2E, XKR6, C19orf48P, ESR1, RBM25, SFXN3, EMC7, ALDH5A1, KAT6A, ZNF251, TLK1, ZNF346, KCTD9, ARL1, TENT5C, ZNF155, B4GALNT1, PLEK2, GTF3C1, PRIM2, ANAPC16,
SLC25A10, DNAJC3, ENTPD5, SCAI, CNOT4, ATP5IF1, MAN2A1, ACOT9, RAD51B, ZNF430, AMD1, LSM11, NKAPD1, HMGCL, PRKAA1, ZFYVE28, GNPDA1, RBMS2, MRPS6, RAN, GPRC5A, EWSR1, UBN2, CFAP276, BMF,
MTHFSD, ACTA2, GGPS1, SMNDC1, CIRBP, ASTN2, ZNF267, LYRM4, RBM27, TBCE, U2SURP, HMCN1, F12, ZCCHC14, MTMR3, DLG1, MCCC2, RRAGD, UBE2K, PROSER1, SFT2D3, ACVR1B, TMOD2, NTHL1, SRSF7,
NR2C1, NOL8, TMEM256-PLSCR3, BICDL1, SAMD14, VPS35L, ZC3H4, METTL1, GRK1, SARS2, WDR48, DNAJC21, MTBP, CCND1, MKKS, AAK1, CNBP, NAA30, CATSPERQ, ZYX, MRPL51, MGAT4B, TUBE1, LBHD1, FGD4,
CEP57L1, COPS6, ERCC6L2, ARRDC3, EFNB1, TFR2, CD68, CDK16, PPP1R16A, STX3, SRRD, COQ7, PARP1, NDUFC2-KCTD14, FAM227B, ZBTB40, TMUB1, ATPAF2, IGBP1, COX6C, CRTAP, TRA2A, EAF2, SPTLC2, SEH1L,
CDIPT, IRX2, TRAPPC5, MRPS18B, DAP3, SGMS1, TLE3, DYNC1LI2, FOXJ3, TNNI3K, SFPQ, GTF3A, NCOA4, CAB39, ITGA2B, MYSM1, GNB2, MISP, ORC6, ABHD13, SZRD1, ZNF417, HDAC10, CDKN2C, PDLIM5,
TIMELESS, MEF2A, IFT140, METTL3, CDK2AP1, AP1AR, ST7, WASHC2A, NEIL3, CCNL1, PGAM1, FSTL4, ASCC2, MARCHF7, PPFIBP2, TTLL4, TBK1, OGFR, DCPH1, CENPU, ZNF263, ZNF398, B4GALT7, CNN2, STARD7,
HOXD8, HPSE, DHX8, PISD, TMEM94, PSMA6, POLRMT, TTLL11, OBSL1, ATP1A1, TRIM59, IMPACT, PIERCE2, GMFG, ZBED5, TSSC4, TNNC2, GLI4, TXNDC5, ZFAND6, ZNF391, MRPS27, ATP2B4, PDCD7, NBPF1,
HGS, KHNYN, TAF9, MPP2, DDB2, HIVEP3, SNTB2, RNF149, CDKN2AIP, HMGN1, MGAT5, FHL2, DDR1, SPRED3, ZNF688, KDM1A, PMS2, WWP2, VOPP1, CCDC6, PNPLA3, RIC1, D2HGDH, LRRC23, SLC66A2,
ZBTB7B, MXD3, ACYP2, VTI1B, AP3B2, MRPS25, HARBI1, SHQ1, DUSP8, DTX3L, BLVRB, SHARPIN, SEC23IP, AURKAIP1, BTBD19, ZHX1-C8orf76, SIVA1, RMDN1, ZBTB42, HMGCR, TCF7, MSTO1, ACO1, IKZF2, SLC1A4,
PCSK1N, HADHA, GCA, MRTO4, PIK3CD, C1orf21, POP4, STX5, ZNF326, C12orf43, ZNF639, CMC1, FTO, TMTC3, TIAM1, APAF1, PLSCR1, TWSG1, MPDU1, CARM1, BRPF1, TFAP2A, B2M, EFNA1, ZMYND8,
SETD3, PLEKHG6, FOXO3, AHCYL2, CRACD, EBP, KLF7, RRP7A, LIN54, FBXL7, ANKRD27, EVI2A, WDR73, CCT6A, OLA1, FAM168B, SIRT6, NUBP1, MRPL58, KIAA1143, H1-4, UBXN2B, TIGD6, NDUFS2, KMT5B,
NEMP1, SPATC1L, GRB14, ESF1, DSTYK, ACY1, ERLIN2, SRM, C1orf105, RPS18, LEPROTL1, BSDC1, STRN3, HAT1, KRABD3, ITGB2, AKT2, ZFR, MEIG1, RNF139, BRIP1, TAF1C, CRISP3, ASXL1, MUC12,
ZFP36, UNC50, LPXN, SYNE2, KLHL2, ETNK2, ATP5F1A, PIGS, SNRPB2, GRHL3, MGAT4A, FBXL5, ARL5A, SUCLA2, TOPORS, TMEM131L, P4HA3, PRKAG2, BRAT1, QTMAN, SYDE2, TFRC, ZNF324B, QTGAL, NAA80,
EIF2AK3, ZNFX1, STIMATE-MUSTN1, ACTR3B, TFAM, DDX52, MPHOSPH8, LIN7B, EPB41L4B, CDC42EP3, GET3, POM121, SCARB1, CLEC16A, SMURF2, WDR45, RRBP1, THOC7, CLIC3, ERC2, NFIL3, SMC1B, HNRNPC, DLGAP4, RBAK,
IL20, TMEM181, SYTL1, CCDC88C, PTGES2, TDRD5, SACK1F, CDC25A, FKBP9, RBMX, BRI3BP, SHCBP1, BCL9L, POLE2, FLI1, NDUFS7, MGARP, RPS28, BRINP3, GOLPH3, ZBTB12, GALNT12, RPA2, GTPBP4, MAK,
MKNK2, HTR5A, NDUFB4, HNRNPA2B1, AOC2, NOTCH2, AP5B1, GRHL2, ENTPD7, LYPD1, FBXO30, NUFIP2, ADSL, FLT3LG, PLOD1, SNX1, ALKBH7, CTTN, NR4A2, ID1, BRMS1, DIP2C, SCNM1, MLX, PLIN3,
ARHGAP44, ANAPC7, GUK1, CCNA1, TOP2B, C9orf85, PER1, BRD1, TDRD10, TP53INP2, CABIN1, RNF144A, QSOX2, B9D2, C14orf119, FBXO24, CGN, GANAB, HNRNPDL, BTN2A1, GH1, LITAF, CENPO, CHMP1B, ERP29,
STAU1, RHOBTB3, TMEM14C, RNF213, SPNS2, RDH14, POP7, NEK7, C3orf49, PANK4, DYNC2I2, HSPB6, CDC42EP4, CCDC134, MIF, POGZ, GNAZ, ADRA2C, CORO6, KHDRBS1, SH3BP5L, FNDC3A, KCTD10, LIG1, MAP3K7,
TMEM70, STX4, TMED7, GID8, SEC22C, RTRAF, OXA1L, ZNF2, ABCA5, NDUFB10, LBH, MRPL50, CDH24, RELB, NSFL1C, FH, EXOSC3, TRIM4, CACNA1H, ZNF117, EFR3B, ARHGAP10, PSMC4, EXT1, RPL31,
SREBF2, NACC1, SH3BP5, AKR7A2, ZNF410, LIN52, CACNG6, MRPL37, MED26, WDHD1, NUMA1, CAND1, ZNF311, ASMTL, NAPA, MED9, LMBR1L, TRIM9, CIB4, USE1, SUPT20H, FLYWCH2, MAPRE1, EBF1, DMGDH,
CYTH2, VAX2, DEF6, FANK1, GATAD2B, MAST1, CILK1, POLD3, MACROD1, HBP1, PCLAF, RSPRY1, PARP9, MOGS, ARMC1, CDC25C, ZNF331, GON4L, PXMP4, SNU13, TTC32, EFNB2, STK35, SBF1, KDM2A,
SERTAD2, S100A16, C8G, ZSCAN21, SLC41A3, HLA-DRA, KCNIP2, MTURN, MUS81, GCAT, PI4KA, KCTD5, USP49, MED24, LRRD1, PES1, MRPL13, ZNF226, ANTKMT, NT5C3A, ID3, ISCA2, NME4, OAZ3, UQCRH,
HMGN4, TBL1XR1, PACRGL, STAP2, C11orf52, MTMR9, GPS1, PPARD, ITSN1, KCNG1, MYEF2, CBX3, INSL4, FYTTD1, INPP5B, YY1AP1, ZNF182, TTC38, ZNF230, IMP4, EHHADH, STIM1, IPO4, ERG28, GSAP,
UBAP2L, ACBD3, GOLT1A, TMEM63B, CYFIP2, UPK3B, GTF2A2, NRBP1, MIER2, ACOX3, PRCC, CDCP2, LSG1, CLIP1, STX11, CSF3R, XRCC6, CENPN, DYNC2H1, GAREM1, TMEM65, DDX55, GOSR2, PDIK1L, SEL1L,
UBE4A, CC2D2A, TFB1M, TOMM5, TPRN, UNC5A, MTTP, EXD2, ZSCAN29, NBR1, C9orf43, TMEM184A, UROD, SHANK2, SGSM1, OCC1, H3C1, PER3, ZBTB49, BTBD1, ZNF525, ADRM1, ARRB1, MRPS34, WRAP73,
HSPA14, LRRC49, DMAC2, POC1B-GALNT4, SLC17A7, PUSL1, TNFAIP8, SHF, POU5F1, NEURL4, C3orf70, DNAH14, IDUA, HASPIN, CSNK2A2, SENP1, KIF21B, PTPRG, STARD5, SEPHS1, UQCRQ, PKIG, PCNX4, LUZP1, R3HDM1,
SBNO1, CHMP2B, ZNF785, SLC5A2, PBX2, TMEM9B, PAXBP1, KCNS2, SPINK2, FAM24B, CST3, AP1S2, ARPC5L, CETN2, ULK2, TFF1, IFTAP, PDF, HAUS1, SAMHD1, FLVCR2, CAT, ZNF143, APC2, SYCE1L,
MAD2L1BP, ELOVL5, MIA3, RBBP5, TAF7, TMEM41B, EEF1B2, KAZALD1, HPCAL1, RPL36, GMFB, MAPK8IP1, MYO6, ZNF549, C1orf216, CC2D1A, YOD1, TOMM40L, DRAM2, ALDH3B2, L3MBTL2, SACM1L, SLC44A1, LRRC1, TMEM263,
AKAP12, HECTD1, POMGNT1, PPFIA4, LATS2, BOLA1, NAB1, SLC10A3, ELFN2, DMXL2, TMED9, ZNF16, GPATCH2, CEP85, POC5, AP3S2, THAP9, ASTL, C2orf92, MED29, AUNIP, TM9SF2, RTCA, TRAF3IP2, ANKAR,
GFPT2, ACADS, COXFA4L3, TPBG, DLC1, DTNB, GGA2, MAPK6, IRF2BP2, ZFAND5, IRF5, ST3GAL4, ETFBKMT, XPO7, CTCF, PPM1A, ZNF280D, NUS1, DENND4B, COL19A1, FAM182B, MT-ND4, SSH1, ZSCAN31, EXOSC4,
SHTN1, FAM76A, GRHPR, WAS, ANKMY1, CHMP4B, SPRYD7, SEC61B, MSH3, UBE3D, INAFM1, SOS2, TXNDC17, RASSF5, CSRNP2, DHX9, NUFIP1, POLE4, HLA-DMA, SNX5, PBRM1, MPPE1, RCOR3, GSN, MMD,
CD37, ARL6IP4, FBRS, NSMCE4A, PMF1, RNF114, FAR1, IKZF5, DDX41, RPS29, GRIN2A, RAB35, WDR41, RRM2, ATP5MJ, C20orf96, OSTF1, PIGT, RAB4B, CACNA1D, ATXN1L, PSMD1, BLZF1, RNASEK-C17orf49, IMPG1,
ZNF254, PANX1, ZNF497, PRIMA1, RBM45, RUFY1, NHLRC3, JAG1, SESTD1, OCLN, CLDN4, CDC42, ESD, TMEM160, CLDN12, DNAAF5, HEBP2, JOSD2, ARL13B, MYO1D, GIT2, MYO1E, PI4K2A, POLE, ATF7IP,
YEATS2, RFX1, SMIM29, CD2BP2, SYK, RAB4A, TTC3, FGF7, ANKRD13B, SMAD3, ZNF624, ALG11, HIP1, METAP2, COX4I1, FAM168A, APEX1, MGLL, SP1, ARL15, FOXO6, NOSIP, C8orf33, DGCR2, LYSMD1,
TTLL6, CDK17, G3BP1, ATP6V1E2, MCCC1, ISLR2, USP6NL, CSNK2A1, POLR1D, SYTL3, CEP120, PLOD3, PURG, CEBPZ, TCEANC2, COA4, KLF5, HMG20A, MRPL24, NKTR, MTIF3, AATF, CKS2, RNF185, RSBN1L,
TUBB4B, ENSA, RASEF, DIXDC1, RRP15, ZNF841, SPCS2, CITED2, ATP6V0E1, UBIAD1, GPD1L, PPP3CC, PPP1R15A, TIGD2, RANGAP1, POU2F3, GARS1, GABARAPL1, C4orf33, UST, LSM4, KMT2A, ARMC3, TCEA2, MAGOH,
TEAD3, H6PD, TMEM205, VMA12, TMEM45A, ZNF438, THADA, ZNF184, TMEM123, SCAPER, ADAM17, SEZ6L2, RPL8, RSBN1, XPOT, TOP3A, THBS3, RASAL2, ATXN7L2, SVBP, NOM1, SFXN2, BDH2, HILPDA, COX7B,
NUDT16L1, ZNF644, LRIG1, TIPARP, TOGARAM1, USP12, ENAH, GOLGA7, GUCY1A2, PATL2, COP1, SLTM, GAS2L3, NABP1, POLR2K, TMEM63A, EMP2, NT5C2, AGO1, POLD4, PRPF39, TLCD3B, MAGIX, ZFYVE16, RARS1,
FKBP15, ATG7, ZNF419, LMNTD2, STKLD1, ATF6B, SNN, USP48, FAM76B, STAT2, TRAPPC10, SPRYD3, LSM1, CCDC191, SLC60A1, PTPRH, CDCA5, CTNNB1, VSIG10, TGFB1, ASTE1, GDPD1, GSE1, OLFML2B, C19orf53,
ADAT1, RILPL1, STXBP3, PRKD2, VSIG8, RTEL1-TNFRSF6B, DCXR, DOLK, ARHGEF38, KMT2E, CPOX, MAEA, WEE1, STRN4, KCNG3, FLNB, MTF2, RAB13, DTD1, NAIF1, UTP3, NR2F6, SLC3A2, DNAJB12, CREG1,
SMC2, STARD4, AGO3, PEX11A, THBD, PPP2R5C, ADAM33, ASPHD1, PVR, ETS2, RAP1B, NAA60, TMEM171, ARIH1, SRD5A3, NPHP4, ATAD2, LLGL2, KRABD2, CENPT, OGFOD3, ZNF510, KIAA1549, BRF2, CRTC1,
TRIM5, AJM1, RMDN2, GRAMD1A, NAALADL2, LTBP4, CGB7, SPATA2L, IFT122, H2BC18, TH, NACA, PRMT2IP, CFAP96, ZNF718, INPP5F, SYF2, KCTD13, EFCAB12, KLF4, NSD1, MSH6, TGFBR2, DHX36, TRNAU1AP,
ZNF554, PRUNE1, MRPL18, GRAMD1C, SIK2, SMIM8, PON2, DDHD2, VGLL4, CDK5RAP2, HELZ2, PRKCH, SOX12, TMED3, RXRB, FERMT2, SET, BTBD9, C1QTNF6, TMPRSS2, SYTL2, CRELD1, FOXA1, RAB11B, HSPE1-MOB4,
CCDC87, SAP30L, NGDN, FKBP2, ATP6V1B2, PRMT7, ANKRD39, ACE, TRMT13, RADIL, VPS4A, ANKRD42, CCDC136, UPF1, HSPA13, NUDT3, MAP3K21, PCP4, CDK1, TTC16, CPAP, TTC27, RAB6B, COMMD2, SERPINF1,
CDK5RAP3, RRAGB, DRAP1, NPLOC4, GCLM, RILPL2, DGKZ, POGLUT1, MARS2, PLAA, PDCL, MBD3, UBAC2, IFT56, ABCB8, PHF13, HDIP1, HIF1A, DEDD, ECM1, NAP1L6P, PAK1IP1, MAIP1, TSPAN14, PATL1,
SLC38A10, RBFA, DENND11, GNPTAB, USP37, ZNF576, KCNT1, CAMK2N1, GTF2E2, TPM4, C5orf34, SLC25A19, DPY19L3, CLASP1, LRRC14, HYLS1, MFSD12, H4C1, SLAIN2, KLF13, SPEF2, HDDC3, TARDBP, ATP12A, NOLC1,
SDHB, NELFA, SH3BP4, XXYLT1, NXF1, TGFBR3, SBNO2, GNAI2, SMG9, ALPK1, TSLIG2, EPPK1, UBE2G2, NDUFV3, ZDHHC12, LDHD, WAPL, DMTF1, LONP1, EXOSC6, GNB5, PDIA4, ITGB5, MED23, PURB,
FASTKD3, EED, GDPGP1, AMN1, PIGW, CFAP61, CPPED1, FOXM1, RPS3A, CPVL, PRR14, CALB1, TAB1, SGSM3, NR1H3, B4GALT5, CPT2, HAUS7, MT-ND1, LMO4, EMC1, SH3D19, EIF4A2, P2RY2, NSUN7,
C5AR1, RECQL, PEX16, TMEM179B, SLC25A42, FAM161B, MAPK8IP2, COMMD5, RIBC2, ACTB, EIF2S1, RNF141, THOC3, BANP, SRRM5, RDH10, TMCC1, SH3YL1, SNRNP70, EGR2, EML6, ZNHIT3, UNC119, BHLHE40, PHF7,
MNT, WDSUB1, CENPA, DPH7, PPP2R5E, TXNDC11, PRADC1, VDAC2, ZBTB18, CCDC47, PLCD1, ZSCAN2, ITPR2, DDX17, MID2, MRPS33, TSEN2, CBFA2T3, NPW, LRRC58, DONSON, ITGA10, CCDC85C, PABPC1, DUS3L,
METTL13, C5AR2, NTN1, PET117, IDI1, KAT7, RHOBTB2, FZD7, HM13, CLTB, RSRC1, ADCK1, OFD1, DNAJA1, CDCA7L, RPL30, PPP1CA, IFT22, ZNF7, CIP2A, MPV17L2, PSKH1, GINS2, PYCR1, ZC3H14,
TPCN2, SNX21, PLD3, SGTB, MYLIP, NMNAT1, ANKRD10, CARMIL2, S100PBP, TRIP6, IGLV1-47, VPS9D1, MAP3K2, BNIP3, CLPTM1, SLC22A11, C6orf62, BOC, IRX5, ACTN4, USP11, FRS3, HS3ST1, STX6, TM4SF4,
MYL12A, PKNOX1, CSNK1G2, BMPER, PACS1, DZIP3, SRXN1, ACTL6A, DHRS7B, GFOD2, PFKFB2, DDX42, ECT2, FBXL3, ITPK1, ZNF343, ACTR10, RAB5IF, VPS25, C18orf32, XRRA1, INO80E, KDSR, PPP6R3, SMARCAD1,
DUSP14, FAM117A, ZBTB1, GCHFR, SDE2, ZNF260, UMAD1, PSMC3, LSM14B, PET100, SMG7, VMAC, APP, LYST, SRRT, CIART, SEPSECS, PRRG2, GRIN3B, RNF32, MKNK1, GDE1, ZNF211, MRPL30, ENPP4,
SMC6, METTL25, DRC1, NFKB2, SPHK1, SFTPC, GPSM1, FLOT1, RAB17, ARL2-SNX15, RGS9BP, TMEM138, PCIF1, PITPNA, GPHRB, EPG5, SC5D, ACTN3, FEZ2, EDAR, MKLN1, LXN, RAPGEFL1, PRCP, NDUFA7,
ACVR2B, WDR27, KLHL11, PLEKHD1, SRF, SLC25A44, CACNA2D4, SLC16A1, FAM114A1, DCAF4, CCDC93, PCYOX1L, PCDH1, PRRC2B, ANXA9, PTPA, OPRL1, BMI1, CDC45, NAA38, TMEM59, HSP90AA1, DNM1, JUP, NAP1L4,
PUF60, ATXN1, ABCF1, DYNC1I2, PSMA4, PHF5A, COXFA4, REEP4, ZBTB9, LTK, SRFBP1, ADPRM, SAXO2, SYCE2, PNO1, MBD4, CDK19, NAGA, TARBP2, SGPP1, SLC9A2, SLX4IP, SPATA33, TMEM39B, DNAJB5,
NHERF1, RPS6KC1, KCNH6, UBB, SLC4A7, LRP3, NRDC, TAF1, PLEKHJ1, CTSH, EFCAB14, IKBKG, SPACA6, ST3GAL2, IPO13, RAB8A, COPS9, NABP2, PRR15L, TBC1D8B, CHCHD6, MRPS26, SMG5, CXCL12, ERBB2,
LRBA, TMSB10, MAFB, FBXO32, SH3BGRL2, DNPEP, CXorf38, SRBD1, MEX3B, TIMM8A, AP1G1, ATL3, BAG6, U2AF2, MYNN, TRIM33, DSTN, PRPF31, TAF3, KANK2, FAM53A, GPN2, CPSF7, KAT8, FANCA,
CACNA1G, CREBRF, POLA1, SIRT3, RIPOR2, TTI1, SHMT1, DDX5, DRC10, BCAR3, IP6K1, SLC4A5, FAM161A, TNRC18, CC2D1B, KCNC3, OSBPL7, UBE2B, MOK, CTDSP1, MTF1, C5orf15, INTS2, POMZP3, PLA2G12A,
C12orf60, RNPEP, RAB24, KBTBD11, GTPBP8, GH2, SF3A1, VRTN, ZNF200, TMT1B, ANKRD18A, ZNF181, SLC25A6, TACR1, FOXRED2, EPHA10, HOXB5, GMPS, C1orf56, RNF4, CCDC157, NBAS, PIP5K1C, AP3M1, HNRNPUL2-BSCL2,
KLHDC10, LTB4R2, POLK, RFFL, HMCES, FAM13B, ANKRD36, CRISPLD2, LIN37, PJVK, GTF2A1, HDAC3, TRIQK, SGF29, PUS1, MAP3K20, SH2D3A, TYW3, STARD3, HEXIM1, GPATCH2L, ANKRD13C-DT, ACCS, CLDN6, MAN2B2,
NIPBL, MTX2, SYT7, SLC36A1, PPP1R12C, CAPRIN1, IFRD1, KRT19, IP6K2, BTD, TIMM17A, MRTFB, MPHOSPH6, TPRG1, RAB1B, SOCS3, VCF1, PSRC1, CEP290, BTBD7, WFDC10A, NPC1, CFAP298, SIN3A, RAB11A,
EMSY, MTCH1, CCNQ, VCF2, FAM177A1, PRICKLE2, ATF1, PITPNB, ABHD3, S100A4, MAP3K13, ZNF34, SMYD4, MYH9, DZANK1, OGDHL, PPL, LUC7L2, LAMP1, SLC39A6, MED13, ZSCAN32, GTPBP1, SF3B1, DNAJC27,
KDM4D, CNP, RAB10, ACBD5, CAMSAP2, ASL, APEX2, SERGEF, COX5A, KHDC4, PLEKHA1, CASZ1, HACE1, TAF6L, PNRC1, UCK1, ZRANB3, NEK8, CYB5R5, ZNF805, AKAP19, GLI2, KLF15, PSPC1, SNAPC3,
SYNGR4, ZFAND2A, FKTN, MLXIP, LCLAT1, ZNF774, PPFIA3, TMEM125, SOS1, PAQR8, CPNE7, TBCB, TMEM14A, NARF, NRAS, ZMYM2, EAF1, FNBP1, PDCD6, MT1F, ARHGEF3, ZNF43, SPAST, PTPRF, SIKE1,
TSLIG3A, PNPLA8, CDV3, IGLV3-21, DENND6A, NQO2, NUMBL, SPC24, LMTK2, RPGRIP1, FHOD1, NUCKS1, DROSHA, PKN3, PREP, EIF5A2, VWA5A, UBE2D4, FKBP4, POLR2C, SUSD3, NR1D1, INTS13, PSMG4, IDH3A,
MYL5, TUBD1, GORAB, LRP6, NSUN4, BBS1, CCHCR1, ZNF148, ULK3, KCTD17, MRPS21, MED6, ARPP19, SERBP1, KLHDC8A, ZNF613, KDM4C, ST6GALNAC6, GLG1, RNF44, CCDC88A, RHBDF2, NCOR2, CPA4, PLCG2,
LAMTOR5, METTL16, ARL6IP6, MAP2, DCAF6, SSBP2, IL1RAP, ZNF292, COQ10A, FDXR, TMC4, HMGB2, GNG4, EXOSC10, CHURC1, SLC38A7, OCEL1, TERF1, GCH1, ZNF609, MORN2, ORMDL1, GXYLT2, CMC2, NDUFC1,
MEX3C, USHBP1, MMS22L, NUDT19, KIF18B, FBXO43, TIMM21, JAK1, ZC3H12A, SNAP29, CDH26, NFKBID, SH2B1, GRHL1, SFT2D1, DYNLT3, FIGN, TFG, GPAT4, GSS, PPP1R42, TMEM185B, POLR2A, ZNF106, TMX3,
ABHD18, HSF2BP, MED18, LHX6, ZNF316, SPEN, PUM1, TTC23, ARHGAP22, TMEM132B, CNTRL, MSX1, ADAT3, RAVER2, HMGN3, CNGA1, RNF38, KPNA3, CDC123, EML2, UQCC2, CDC27, TMEM145, PCDHAC2, TOP6BL,
NUDT22, BRICD5, PLXDC1, USP28, RSF1, TST, ARPC2, ZNF248, MGAT2, SLC25A17, SF3B5, SRGAP3, VPS8, ZNF875, POM121L2, RIDA, AP1B1, ZNF33A, TSPYL4, RAPGEF6, INCA1, SEPTIN9, TMEM260, RBBP8NL, THEM6,
KLHDC1, CHID1, ZHX3, YPEL1, ARHGAP33, DIAPH1, SACK1H, NANOS1, RELL2, MPND, MYO15B, PLK4, SPRYD4, ANKRD26, CABLES1, MPPED2, MORF4L1, ARMC10, MAN2C1, SCAMP1, RAB5A, NXNL2, SRP14, INTS7, TXNL4B,
CABLES2, B4GALT4, ACTR3, MROH1, ITFG2, ARL16, ZNF436, SLC27A3, CELF6, SCMH1, LRRC8A, NLN, PELP1, COQ8B, CFAP298-TCP10L, PAXIP1, CLDN23, TOM1L1, RBM8A, GALNT3, TNNT1, CDKL5, MAP3K6, NTAN1, THYN1,
SPRTN, FAM204A, VPS13B, EPOR, RBM48, RBM38, DEPP1, CHAMP1, JUND, ADAM28, RRAS, SIAH2, NELFE, IGFBP6, JPT2, ANKRD13A, PAFAH1B1, DHRS12, PMM2, SNF8, PSD4, PARP2, SYPL1, MSI2, GATB,
DKC1, CCL26, RIOK3, NPHP3, EHD1, STMP1, CRY1, ZNF519, ZFAND4, IPMK, SEC13, MITF, C19orf81, ACIN1, USB1, ERICH6, DUSP22, ZNF598, ALS2, KRIT1, SEMA4B, RHBDD1, HELZ, PHB2, ATG13,
HELQ, BCL2L11, STK25, HAUS5, RNF214, LEPR, DNAAF4, FBXO4, MED13L, CCDC97, LYSMD3, BTG1, DLD, MAN1A1, NFE2L1, DSCAML1, ALKBH3, TSR3, QRFPR, TNRC6C, EXTL2, CHCHD7, MXI1, EFCAB10, PPRC1,
TMEM126A, RNF13, COX6A1, ZSWIM7, MEIS1, TMEM44, SNX2, FMR1, BLCAP, TBC1D22A, PDCD6IP, PRRC2A, PTEN, PDIA3, TNFAIP2, MAPK1IP1L, RAD18, BIRC6, RANBP6, CALM2, MCM3AP, GMNN, MANSC1, RPA3, OTUD1,
PAX8, CSTF1, MED27, EIF4A3, MYPOP, PPIH, USP44, ANKRD9, ALDOA, TMPRSS13, OAF, IGSF3, PKMYT1, ARF3, KDELR3, PACRG, RMC1, KAT2B, TAF8, TAX1BP1, PAAT, SLC52A2, TCF19, MYDGF, PDRG1,
LYAR, ALDH1B1, IFT25, CCDC78, ZNF174, RPS17, AGTPBP1, KIF13B, THUMPD2, PLEKHA8, AK7, PUS3, BRIX1, USP45, POLR3A, USP1, CNBD2, FAM219B, GTF3C3, IL17RD, SLC16A6, TAF5, WIPI2, NMD3, ZMYND10,
EXOSC7, POLR2I, RNMT, RBSN, AKAP9, DENND2C, ZNF836, CDC50A, UBR7, NBEAL1, AKAP8L, SCUBE1, SDC2, ZNF721, SLC30A7, LRP11, SRGAP2C, CFAP45, WDR75, THOC1, PIGF, CCNC, ICE1, ONECUT1, TMEM129,
SLC27A4, ZNF823, PAQR4, GABBR1, MTHFR, ZNF787, ZNF646, EDC3, GTF2H3, FSAF1, SIX4, NPHP1, KBTBD7, EFTUD2, CISD1, GRPEL1, ARMH3, CSRNP1, MAPDA, IFT70B, FASTKD4, BLOC1S1, RNF146, REPS1, ECPAS,
TMEM267, HAUS3, FAM227A, CHD6, MYO18A, GOPC, YIF1A, ZNF605, OSBPL2, GVQW3, STX1A, BCDIN3D, ROBO1, CDR2, RBM15, WRNIP1, HERC1, MED4, GATA5, SCNN1G, PYGL, H2AC7, FRMD3, MEA1, NFXL1,
NFKBIE, IKBKE, PML, SLC60A2, TELO2, RBM4B, ACSM1, C16orf46, WDR37, GID4, DECR1, TDRD7, CHKB-CPT1B, TNS1, SULT2B1, PRR5, DNAJB4, LNPEP, OSBPL9, RPS6KA4, NRBP2, ZER1, DCLRE1C, PTHLH, MAPK7,
NDRG1, MRPL10, PPP1CB, ZNF225, AVPI1, CD70, NDUFS4, AP2S1, ATP11B, RAMAC, NDUFA6, TSC2, HMGXB4, SLC35F5, C2orf69, CNOT12, BABAM2, CLUL1, LSS, DNAJC14, ZNF695, YLPM1, PPIF, TIMM29, IRF2BPL,
SF3A2, NAMPT, NAGLU, HARS1, SLC38A9, PALB2, TKFC, BTF3, TSC22D1, CUEDC2, PPP2R5D, LCORL, XRCC3, SULT6B1, CEBPZOS, NUP54, C14orf132, BAP18, ERCC1, PIGN, DNAJC2, TTC39B, TRAP1, CDC37, USP10,
SPSB1, FTL, INTS14, TLE5, GNA12, PIM3, RHOBTB1, ANAPC2, IFI27L1, EAPP, ZNF782, LPCAT3, LGI3, JAGN1, CCDC62, C1QBP, AGPAT5, GART, NEK10, SLC19A2, EEFSEC, SYNC, HNRNPF, CCNG1, CDCA3,
FAM110C, DPY19L1, LDLR, PLEKHB1, PPP1R11, AHI1, NGEF, PRC1, MSL1, C5orf24, NRSN2, PGLS, ETNK1, NRCAM, TSC1, DNAJC5B, FUT8, FAM91A1, RAET1G, ARL6IP5, NAT9, RND3, EIF4ENIF1, CTDSPL2, PTPN2,
ZBTB41, ZC3H10, PPDPF, PREB, GPI, AARD, NIPSNAP2, HACL2, RAP1GDS1, NYAP1, SAAL1, LUC7L, GLCCI1, FANCC, PARP10, RAB3C, DDX59, PGBD5, SLC67A2, CCNO, REPS2, NBPF12, ANAPC11, ZCWPW2, RALGAPA2,
P4HTM, RSPH14, MANBAL, PARVB, EDRF1, PLP1, MCMBP, UBE3B, RPL36AL, CREB3, BTRC, CTNNBIP1, MMACHC, SLF2, RIPOR3, NUDT17, C2orf68, SLC16A12, GADD45GIP1, HBEGF, PARN, C5orf47, RBL2, BACE2, EMC2,
TIGD1, ZNF12, ACER3, RAP1A, UNC45A, DBNL, HCFC1R1, NFKBIL1, ZNF714, HIF1AN, CNOT9, SEZ6, SORT1, RPL41, ABCD4, PDE5A, TRABD2B, HLA-F, DDX39A, PBX1, ARF5, SRPRB, DIS3L2, TRIM52, LNX2,
ATP6V0B, EIF2D, CAMLG, TSPAN13, ADO, PRKAG1, PUM2, ROCK2, TPGS1, KIZ, SNRNP27, MLH1, SNX9, RIOK2, HIGD2B, MEST, CENPM, PAPLN, RBAK-RBAKDN, KHK, DUSP4, IMMT, C19orf25, SERPINB9, SP4,
PDSS1, DLST, TWNK, SLC29A1, HSD17B11, MGME1, FIBP, SELENOM, PXN, ADPRS, EXOSC9, EXOC1, ABTB2, ACACB, LNX1, NCOR1, SLC25A4, GGCX, NR4A3, ZNF365, CAMK2G, TIPE3, SYN1, UBE2Q2, CSNK1A1,
ATXN10, KCTD14, ARNT2, GBX2, HDAC4, CEP85L, MUTYH, ORC4, PRRT1B, SLC48A1, DYNC1H1, ATG4A, GPX4, FRYL, LETM2, HS2ST1, STOML2, KIFC2, ATP6V0A4, ATP5PB, RRN3, EFNA4, TC2N, SCAND3, DHTKD1,
NDUFA13, EHBP1L1, CHD1L, PIM2, OTUD6B, CHD3, SLC38A6, CCNF, SYBU, PRSS23, DDX10, RNASET2, AASDHPPT, SNAP23, ZNF589, RAB29, PKP3, MCM9, RHEBL1, BRCC3, MPZL2, UBR2, ACO2, COX7A2L, LIPH,
PHF12, CDIP1, NUP58, SNRNP40, PPP4R3A, TOP3B, PLSCR3, HNRNPD, AP1M2, RC3H2, AGFG2, NAA25, SEC24C, ABCG1, VMP1, DNA2, CNIH1, ZNF394, UQCR10, MT2A, ATAD1, KRTCAP2, CEP76, KLKB1, MOSPD2,
DDX51, RTCB, SETD7, HOXD11, ZFYVE27, MRPS30, HNRNPU, MZT2B, LCMT1, TP53TG5, EIF4G2, AFG2B, SENP2, TMEM106A, TMEM39A, KRT18, APLP2, MACF1, ERAP1, PCBD1, DNAJC11, ARHGEF11, MRPL20, DEF8, SLC61A1,
STAM2, BBIP1, MIGA2, TCTA, SEPTIN5, DLG4, HAUS2, SAV1, ZNF414, NRF1, RRM1, ZNF431, SPCS1, PLPBP, SEPTIN7, CMPK1, PSCA, MSX2, GPR19, MRPL2, ERO1B, CASTOR3P, PGAM5, NADK, TMEM54,
HYI, GNA11, EIF4H, PAFAH1B2, SBDS, NEURL3, COQ5, MAFA, HIP1R, SENP3, HMGN2, CENPBD1P, USP9X, CKAP2L, AKAP11, NR3C1, FEZ1, LZTFL1, TIMM44, RGS6, DNASE2, HDAC2, TMEM121B, MINDY4, SRSF10,
MANF, ZBTB5, RAB36, VARS1, CKLF, TANGO2, PARD3, UTP4, PGM2, JMJD8, NCOA1, AHNAK2, CCDC120, TPR, TBC1D32, HDHD5, THOC2, CYFIP1, TRIM56, DDIT3, ARL2, HAPSTR1, TMEM191B, IDH3B, SLC27A5,
RNF34, RHOT2, ODF2, GBA2, TUFM, IFT46, SLC16A3, HNRNPM, CENPC, ELL3, MRPL41, TMEM201, NUDC, ACP7, NFATC2IP, TRIM25, OXTR, HPS3, MTRES1, SLC35A4, CLPX, ILF2, CACUL1, ARFGEF1, H2AX,
ARID4A, PDPR, DSE, WDR87, EGLN3, STAU2, PGD, ZNF564, CDKN1A, VEGFA, VKORC1, LIMA1, TUBG2, HSPB8, DDX25, SMARCA4, RCL1, PEAK1, CLVS2, EDN2, GPAA1, PTPN6, MAST4, ADAMTSL4, PAIP1,
COG1, NAP1L1, INTS5, NDUFA9, CIT, PLK2, HLTF, LPP, ZBTB26, PRRT3, POLR1H, TADA1, ARF4, ELF3, ELMOD2, BYSL, PHC3, C1orf174, UBA1, RPUSD4, CNTD1, GRN, BLTP1, FUNDC1, DYNLT2,
CRYBG3, HAUS8, TEX22, CAGE1, YIPF3, MADCAM1, ATP6V1G1, IL6ST, HOXC9, PRP4K, PPP2R2A, ARL8B, MOV10L1, PSAP, FAM178B, CENPL, OTX1, IPO7, MRPL32, ZBTB43, HES1, PRRT1, KLHL29, SNAPC4, ERAL1,
ESS2, PHF23, COL6A1, MOB3A, STK10, BNIP2, NCAPG, CARNMT1, RPF2, ZNF750, DBI, COG4, TASOR2, POMGNT2, CCS, ZNF524, GLYCTK, THTPA, LAMTOR4, COPZ1, TTC9C, SEC61A2, IL1R1, EIF2A, PLAUR,
TRAF2, CELF3, PFKFB4, ENPP5, MTM1, TJP1, BCAT2, NME6, UNC13B, VPS26B, CALCOCO2, ZNF606, SPAG7, SF3B4, SLC30A4, SDC4, NDUFS8, NFRKB, MTOR, JKAMP, MRPL38, GAA, AHSA2P, TMPPE, FNTB,
MS4A15, SDR39U1, GRB7, TOP1, MRPS12, DIDO1, ATOSB, RALGPS1, TTLL13, ARL4C, SYAP1, CMTM1, ZNF814, SCYL1, MEX3A, CCDC146, SAXO5, TMEM178A, ZBTB48, PTGR3, CRACDL, IL4I1, SESN3, FBXL18, RNF19B,
HACD2, RPS5, ACKR2, TMEM164, ATP5F1C, PIGQ, PRKDC, NAPB, CCDC77, IL11RA, BIRC7, EEF1AKMT2, LYRM1, RBM17, RAC3, MAML2, FLNA, ZSWIM5, AP2B1, PHF6, FSD1L, FGFR1, GTPBP10, ZNF511, WIPF2,
PRKCI, KDM6B, NUP188, ZNF329, CCNE1, ALG10, ZNF526, FIS1, DKKL1, PFN4, FBL, MRPL44, CSNK1E, TMEM150A, MPG, YJU2, PSMA7, CREBZF, SCO1, FBXO42, ASS1, SAMD12, TTLL1, PLEKHG3, MLEC,
CCDC142, IFT54, PRDX3, CIMIP6, CA5B, KPNA6, KCND1, FAM110A, HBS1L, PHKG2, INPP5K, C4orf36, KANK3, PCNX2, SKI, CYP1B1, TOR1AIP1, ANO8, NDUFAF6, FDX1, PPM1G, OXR1, PDCD11, ERGIC3, MTHFD1,
SLC26A2, PCM1, TRIM29, NPDC1, ADAMTSL1, CTSS, CPSF1, USP38, FAM107B, SLC44A2, ST3GAL1, IQGAP1, FGD2, CTSL, LRSAM1, UBE2L5, TREX2, CCDC9, TCTN2, RAD51, SPAG4, DCAF16, CCAR1, ZNF146, TGOLN2,
JRKL, KPNB1, ARHGEF7, NUDT2, GABARAP, ZNF350, CLCC1, NCK1, SRSF11, KCP, ATG4D, TMEM62, BLOC1S5, FTCDNL1, TOR1A, UXS1, FBH1, DUSP7, LSM8, PKP4, PINX1, LRRC57, SNED1, SFXN1, PLCG1,
KCNK6, HTD2, LZTS2, SMDT1, BRF1, MAPKAPK5, MRE11, CENPB, GSTK1, ZNF75D, RPL26L1, C1QL4, USP33, STC2, PIGBOS1, MFAP1, NIBAN2, NTPCR, NHLRC1, INIP, TRIP4, INTS3, MOB3C, LGR4, ARMC8,
RNF222, ATP11A, TAF13, RAE1, HOOK1, PTRHD1, ELK1, EEF1AKMT4, DLAT, ZNF418, ORMDL2, MAP1A, F2RL1, SHC4, CYSRT1, CISH, COQ4, DDX11, PFDN1, HAGHL, RLIM, VIPAS39, LMNB1, MDK, AFMID,
SMIM14, IQANK1, KLF2, SMAD5, TMBIM6, BORCS7, TEX261, RPS27A, H1-2, TP53, ULBP3, LRRC37A3, GLDC, NKIRAS1, NDE1, ATP9B, RGS20, RGS22, TEP1, OVOL2, CS, ABCB10, HSD17B4, TRIB2, CDH3,
PGAP3, TTLL5, SLC16A2, HAVCR2, P4HB, ENKUR, TANC1, GINS4, MRNIP, IL17RC, ZNF287, UTP15, HSBP1, RALGDS, GCSH, ZNF250, EEA1, CHMP2A, ZBTB45, STPG2, RPL15, ZNF853, LNP1, TSLIG1, MBD6,
TRMT112, EIF5, TBC1D10A, CMIP, FRRS1, OSBPL10, BCLAF1, HP1BP3, NSMCE2, MAST2, TIGAR, GOLGB1, UBE2D2, CD22, MRFAP1, KIFC3, CALHM2, AXL, UBL7, MKS1, TPK1, PPP1R13B, MAST3, NTMT1, DHX32,
MAK16, HAGH, AIMP1, SHISA4, NEO1, TTF2, CREBL2, ZNF134, SRC, CIAPIN1, PSORS1C1, SPSB2, CUL3, SLC25A28, DNAAF6, ATXN7L3, DNAJA4, DEK, DGAT1, DACH1, TAOK1, NDUFS5, WRN, SLC25A33, DUSP18

Transcription factor: TET2 (tet methylcytosine dioxygenase 2)
